DUSP11
Homo sapiens, miEAA, NPInter mature

microRNAs (48):
hsa-miR-212-3p, hsa-miR-1200, hsa-miR-493-5p, hsa-miR-3176, hsa-miR-889-3p, hsa-miR-1277-3p, hsa-miR-2052, hsa-miR-4282, hsa-miR-376a-5p, hsa-miR-507, hsa-miR-411-3p, hsa-miR-589-3p, hsa-miR-7-2-3p, hsa-miR-582-3p, hsa-miR-935, hsa-miR-562, hsa-miR-887-3p, hsa-miR-141-3p, hsa-miR-590-3p, hsa-miR-570-3p, hsa-miR-23b-3p, hsa-miR-493-3p, hsa-miR-548d-3p, hsa-miR-130a-3p, hsa-miR-144-3p,
hsa-miR-200a-3p, hsa-miR-325, hsa-miR-374a-3p, hsa-miR-7-1-3p, hsa-miR-182-3p, hsa-miR-190a-5p, hsa-miR-548c-3p, hsa-miR-1290, hsa-miR-486-3p, hsa-miR-513a-3p, hsa-miR-1305, hsa-miR-374b-3p, hsa-miR-101-3p, hsa-miR-3163, hsa-miR-495-3p, hsa-miR-132-3p, hsa-miR-186-3p, hsa-miR-23c, hsa-miR-410-3p, hsa-miR-340-3p, hsa-miR-2054, hsa-miR-936, hsa-miR-23a-3p
